Organism: Mus musculus
Source: miEAA, GO Annotations indirect mature

microRNAs (179):
mmu-miR-5127 mmu-miR-208a-5p mmu-miR-466n-5p mmu-miR-196a-5p mmu-miR-384-5p mmu-miR-362-3p mmu-miR-466m-5p mmu-miR-335-3p mmu-miR-1927 mmu-miR-181a-5p mmu-miR-669k-3p mmu-miR-190a-5p mmu-miR-129-1-3p mmu-miR-3065-5p mmu-miR-10a-5p mmu-miR-546 mmu-miR-466h-5p mmu-miR-466j mmu-miR-539-3p mmu-miR-204-5p mmu-miR-465a-3p mmu-miR-5114 mmu-miR-684 mmu-miR-3097-5p mmu-miR-669i
mmu-miR-1199-5p mmu-miR-185-5p mmu-miR-3073a-5p mmu-miR-7a-5p mmu-miR-22-3p mmu-miR-182-5p mmu-miR-669c-3p mmu-miR-345-3p mmu-miR-5135 mmu-miR-7017-5p mmu-miR-128-3p mmu-miR-295-3p mmu-miR-27a-3p mmu-miR-3473c mmu-miR-876-3p mmu-miR-139-5p mmu-miR-713 mmu-miR-541-5p mmu-miR-669f-3p mmu-miR-1930-5p mmu-miR-302a-3p mmu-miR-3059-5p mmu-miR-465b-3p mmu-miR-3103-3p mmu-miR-582-5p
mmu-miR-3064-5p mmu-miR-466q mmu-miR-425-5p mmu-miR-184-3p mmu-miR-741-3p mmu-miR-804 mmu-miR-3110-5p mmu-miR-712-5p mmu-miR-20a-5p mmu-miR-9-5p mmu-miR-1896 mmu-miR-15a-5p mmu-miR-140-5p mmu-miR-291a-3p mmu-miR-3085-3p mmu-miR-376c-3p mmu-miR-467f mmu-miR-297a-5p mmu-miR-1194 mmu-miR-34b-5p mmu-miR-466a-5p mmu-miR-653-5p mmu-miR-203-3p mmu-miR-17-5p mmu-miR-6920-5p
mmu-miR-674-5p mmu-miR-466o-3p mmu-miR-3064-3p mmu-miR-495-3p mmu-miR-30d-5p mmu-miR-467e-5p mmu-miR-1960 mmu-miR-3473a mmu-miR-19a-3p mmu-miR-1195 mmu-miR-136-5p mmu-miR-466b-3p mmu-miR-106a-5p mmu-miR-93-5p mmu-let-7e-5p mmu-miR-26a-5p mmu-miR-30b-5p mmu-miR-30c-5p mmu-miR-494-3p mmu-miR-216b-5p mmu-miR-693-5p mmu-miR-703 mmu-miR-105 mmu-miR-223-3p mmu-let-7b-5p
mmu-miR-30a-5p mmu-miR-129-2-3p mmu-miR-1b-5p mmu-miR-324-3p mmu-miR-743a-3p mmu-miR-3082-5p mmu-miR-3470b mmu-miR-758-3p mmu-miR-448-3p mmu-miR-5627-5p mmu-miR-302d-3p mmu-miR-669m-5p mmu-miR-466c-3p mmu-miR-374c-5p mmu-miR-27a-5p mmu-miR-466l-3p mmu-miR-335-5p mmu-miR-10b-5p mmu-miR-3106-5p mmu-miR-302b-3p mmu-miR-297b-5p mmu-miR-466f-3p mmu-miR-362-5p mmu-miR-291a-5p mmu-miR-3089-5p
mmu-miR-294-3p mmu-miR-693-3p mmu-miR-3087-3p mmu-miR-433-3p mmu-miR-301b-3p mmu-miR-129-5p mmu-miR-297c-5p mmu-miR-742-3p mmu-miR-669d-5p mmu-miR-124-3p mmu-miR-3473d mmu-miR-466p-5p mmu-miR-465c-3p mmu-miR-448-5p mmu-miR-3471 mmu-miR-882 mmu-miR-329-3p mmu-miR-206-3p mmu-miR-466e-5p mmu-miR-1187 mmu-miR-1950 mmu-miR-743b-3p mmu-miR-669h-3p mmu-miR-31-5p mmu-miR-5101
mmu-miR-706 mmu-miR-467b-5p mmu-miR-186-5p mmu-miR-466m-3p mmu-miR-218-5p mmu-miR-30e-5p mmu-miR-340-5p mmu-miR-381-3p mmu-miR-149-5p mmu-miR-1192 mmu-miR-375-3p mmu-miR-466p-3p mmu-miR-669j mmu-miR-5125 mmu-miR-3062-5p mmu-miR-873a-5p mmu-miR-1964-5p mmu-miR-302c-3p mmu-miR-34a-5p mmu-miR-291b-5p mmu-miR-196b-5p mmu-miR-675-3p mmu-miR-1969 mmu-miR-19b-3p mmu-miR-467h
mmu-miR-7b-5p mmu-miR-150-5p mmu-miR-24-3p mmu-miR-470-5p

microRNA set: signaling receptor activity (GO:0038023)
